Organism: Homo sapiens
Source: Harmonizome dataset TISSUES Text-mining Tissue Protein Expression Evidence Scores
Set type: tissue
Association: protein-tissue associations from automated text-mining of biomedical literature
Measurement: association by text-mining

Genes (820):
AQP2, DNAH8, KCNJ1, AVP, AQP3, SLC26A4, AVPR2, SCNN1A, RHBG, RHCG, SLC14A2, OSGEP, AQP1, SGK1, AQP4, SCNN1G, ATP6V1B1, ATP11A, NPPA, NEDD4L, AQP6, SCNN1B, NR3C2, SLC4A1, PKHD1,
ATP6V0A4, PKD1, TRPV5, SLC12A1, SLC4A8, WNK4, RCCD1, REN, CA2, CLCNKA, HSD11B2, SLC26A7, DMBT1, PKD2, AQP7, EDN1, ATP4A, TALDO1, CALB1, KNG1, PTH, ATP12A, HOXB7, ADCY2, KCNMA1,
ATP6AP2, SLC4A9, SLC9A3, P2RY2, WNK1, SLC4A7, NFAT5, CFTR, KLK1, PAX2, SLC5A4, PRSS8, SLC14A1, EDNRA, AQP11, FOXI1, UBE2S, RHCE, CLDN8, CLTRN, TRPV4, NEDD4, SLC4A4, AQP5, CYS1,
CDH16, CASR, PKD1P6, DCT, SLC4A1AP, DOT1L, PVALB, VAMP2, UMOD, RHD, AQP8, IFT88, STX3, STX4, NEK9, TRPV6, UBE2K, AKR1B1, ADCY6, PIGN, IL36A, SLC26A11, COMMD2, SLC26A10P, CDH1,
SLC4A2, LRP2, LRRC47, FH, PTGER4, STC1, DCPS, NEK8, BMP7, NPPC, NPR1, INSRR, SLC4A5, ADCY10, AIF1L, MIP, SLC9A2, AP1M1, IGF1, GUCY2C, NSF, GDNF, SLC9A5, INS, NR3C1,
WNT11, CALM2, CALM3, KRT7, CALM1, AGTR1, MLLT6, SNAPIN, AGT, PTGS1, COMMD9, CD44, SLC4A3, ALB, CALB2, AGTRAP, TGFB1, SLC12A7, CARS1, CA12, NPHP1, YWHAB, PTGS2, ACE, CA4,
CLDN4, ACTG1, CALCA, NHERF1, CUL5, CLDN7, CLDN14, IFT56, ACTB, SLC9A9, EDN3, RHAG, PCNA, EDNRB, RNASE7, SLC8A1, NOS3, SLCO2A1, KL, KRT19, SNX27, ATP6V1A, FN1, VAMP3, STXBP2,
MPDZ, SLC9A6, NHERF2, HNF1B, RNASEH2A, CLCNKB, GCG, CLDN16, PPARG, TFE3, SORD, DCTN5, DNM2, PTGES, CLCA4, BDKRB2, HSPA4L, CNKSR3, RGL3, ANKS6, FXYD5, PRKD1, MGAM, MET, KCNJ4,
KCNA1, NOS1, PKLR, HINFP, BSND, CLCA2, GZF1, WT1, CLINT1, CYP2J2, IGFBP1, OXGR1, AKAP1, SPP1, SYT8, LGALS3, KCNA2, ACE2, KCNJ16, CRYAB, AQP12A, STX7, NPHP3, GATAD2B, PIK3C2A,
PRCC, AP1M2, ECE1, ANKRA2, CD2AP, DNM1, CEP290, EGFR, HSPA4, GSTA3, TINAG, EEA1, OXTR, SLC28A2, GUCA2B, SLC26A9, ANKK1, ANXA2, TBK1, WNT7B, SLC2A9, PAX8, CTSD, PTGIR, CLCA1,
ADM, GSTA4, GSTA2, UBR4, NT5E, GSTA1, RAMP3, SLC9A1, SLC4A10, NDFIP2, COL26A1, SLC12A3, LCN2, SNAP23, PDE5A, HSD11B1, GLB1, STX1A, KIF3B, MEGF9, KCNJ10, MAPK9, SYNPO, GSN, TLK2,
TRPC3, AP2B1, CLDN3, TSC1, BMPR1A, FABP1, CAV1, SLC5A3, MAL2, CREB1, CLCN5, ATP6V0A1, PKM, FKBP7, FKBP9, BICC1, VIPAS39, DEFB1, RAB11A, FKBP6, AQP10, TPSG1, RANGAP1, CLU, CLNS1A,
KCNQ1, EIF2AK3, ANK1, CDC42BPB, ALPG, HBEGF, SLC28A3, ALPL, ALPP, ETV5, CLOCK, L1CAM, SST, FKBP3, SLC22A9, TJP1, PLA2G1B, CASP3, SDF4, GJB6, IFT140, CYP11B2, KCNMB4, SLC7A10, ZNF692,
SALL1, DECR1, SCTR, ADRA2B, GLS, ACP3, MUC1, PTPRA, FGF7, NPR3, KCNJ8, TRIM37, ATP6V1B2, TGOLN2, TSC2, USP2, SAFB2, GGT1, HSD17B6, RICTOR, GPR4, FCGRT, SCIN, GPR79P, NPHS1,
PTHLH, SDCCAG8, KCNA7, OCLN, FKBP10, VAMP8, SGK3, TLR4, GLS2, RAB20, GDPD5, HMBOX1, KLF12, SYT17, KCNK12, CLDN1, FREM3, IFNA6, MFSD8, SUCNR1, ILK, CLMN, GM2A, GAPDH, CCN2,
DYNLL1, KCNK13, GPAT2, PCDH19, SLC28A1, ENPP3, INVS, VAPA, LAMB2, NAPA, CNTN3, LGALS14, GJA1, HSPA8, FURIN, CLCN3, CST8, SIX2, CLDN6, AKAP11, RET, JUN, AKT1, USP8, SLC16A7,
RAPGEF4, TBC1D4, CDH2, PSPN, FKBP2, PRKX, FXYD4, COX11, KRT34, KCNA10, EGR1, MC3R, KLHL3, KCNK1, SLC22A13, DHRS3, MYO5C, MDH2, CNTN1, VDR, GNA15, PALM, AGTR2, MME, MDH1,
SLC3A2, BDKRB1, GNA11, IFT20, SLC6A12, SRC, PRKN, STX2, ELF5, NPTXR, ITGA2, FOS, FKBP5, SLC2A12, SLC22A8, PPARD, CSNK1D, VPS33B, KCNA6, CCK, PPP3CA, DACT2, PDE4A, EXOC5, PPARA,
KAT5, CLDN9, VHL, PLD2, MKRN1, SORL1, CYP27B1, TPCN2, H3-7, HCN2, HIF1A, KCNE4, H3-3B, H3-3A, LIN7C, CLDN19, CA3, HCK, FREM2, ANTXR1, SLC22A20P, PDGFRA, HCN1, P2RX4, ATP5PO,
NDRG2, SLC26A6, SLC22A10, TSC22D2, TSC22D4, ATF2, TSC22D3, TSC22D1, OSTF1, PURB, GRK4, NUP88, LDLRAD4, GRIN3B, GPC3, SLC4A11, GPC4, AKAP13, CRNN, ATP1B1, PLS3, ABCC5, FXYD2, RBSN, NUCLEOLIN,
ADRA2A, PNPLA6, SHB, CAPZB, COA8, NCKAP1, UBE2E3, RAB11B, SNAP25, ARPC2, NT5C1A, BTC, ARHGEF2, RNPEP, MC5R, PGAP3, NFATC3, KIFBP, PTGER3, OCRL, RAB43, MAPK11, PRKCG, ZNF699, UCHL3,
PKP4, ACTR2, MLPH, ARHGEF12, S100G, ZFP36L1, NLE1, ICMT, ZFYVE9, ARPC3, DNM3, MYO9B, NDUFB9, PRKG2, GPLD1, MMUT, IMPA1, MAP2K1, PALS1, GIT1, AP2M1, MAP3K7, CAPN1, SERPINA4, CEACAM8,
CEACAM6, CHKA, GPC1, ID3, TPCN1, MAPRE1, YWHAE, SLC12A2, NPAS2, ID2, XDH, AKR1A1, CFLAR, S100A6, NR1H2, HOXD3, CIB1, ID1, PKD2L1, MC2R, CTSH, POLB, NR1D1, MYL12A, MLLT3,
MAP4K4, ANXA4, RAPGEF3, DDIT3, MAPK10, BSN, NPSR1, RNF2, TRIB3, MYH9, RPGRIP1L, MLANA, RAMP2, GAD1, AMY2A, BORA, KCNMB1, NFKBIA, ALX1, UTS2, PTPRF, TPRG1L, VSNL1, RACK1, KRT14,
MANF, GADD45A, CALCRL, KRT20, IL3RA, HMOX2, MYO1E, FOXP2, MYO1C, P2RX1, SLC16A6, ETV4, P2RX2, HEXB, RYR2, GAD2, SLC22A11, SLC49A4, SLC26A1, ADRA1D, PBX3, TRPC6, SH3RF1, ITGA1, ASPN,
KCNC2, CELSR3, AREG, CA13, PIN1, RAB18, UBP1, CAV3, BANF1, IGLV5-48, TLN1, SLC30A3, SLC22A7, WNK3, FDX1, PSMC6, C5AR2, PPP6C, ITSN1, RND3, MEIS2, PPP5C, H1-10, HSD3B1, PPP3CC,
CTBP1, EGFL7, PPP2CB, PLD1, GPER1, OPRM1, SYT2, DBN1, RAB13, PPEF1, PPP1CB, DAB2, GNPTAB, HEXA, TNFAIP6, LIN7A, MAP2, NR6A1, PGD, GRIA4, PPP3CB, ATOH7, FGL2, NPR2, EPOR,
HSP90AB1, BDH1, NLGN1, PPP1CC, NCS1, COX5A, SLC3A1, LGALS4, ESPN, MARK3, TRPM6, EPRS1, FKBP4, ETV1, SLC6A1, DDR2, GRIA1, UBC, CXCR2, PPP4C, GRB2, ADCY4, AAAS, PRP4K, RPS27A,
LGALS7, PPP1CA, SNCB, TLK1, TACR1, SLC12A6, VEGFB, H4C1, H4C2, H4C3, H4C5, H4C8, H4C4, H4C6, H4C15, H4C9, H4C12, H4C11, H4C14, H4C16, H4C13, KCNE1, PPP2CA, OLIG2, STK4,
GSX2, NTF3, FXYD1, UBB, NLRP12, CNGA3, VAMP1, DRD5, RAC3, GOLPH3, RAC1, ADCY3, MAP4K5, KNTC1, TH, PRKD3, ZBTB16, MAFB, PLK4, MYO5A, ANK3, PRKG1, PPIA, NPAT, CPLX2,
RELN, NTF4, GRM8, CA14, MALL, ATP2B1, MGLL, RAB5A, SEMA3F, ITPR3, LCK, LGALS7B, JUNB, ATP2B3, NEUROG2, GPR176, TNR, EPHA1, WASF3, FXYD3, GABBR1, MAPK14, ATP6AP1, IRF2, F11R,
PCSK7, PTGES2, KCNN3, CYBA, BLVRA, SLC22A3, CYBB, SLC26A2, RGS2, HSF1, NOL3, TRAF2, ITPR1, SLC22A6, GRM5, ACTC1, CA6, PTPN3, CHD4, NOTCH1, SLC6A7, RGMB, EPHA5, IKBKB, MMP10,
CPT1A, ARHGEF7, CTTN, GDF15, GRM1, ATP1A1, BCAN, PEBP1, KCNQ4, MARK2, SMO, TRPC4, NRP2, ABCG1, ATIC, AXIN2, S100A4, SP8, ELAVL1, RXFP1

Gene set: collecting duct
The arcuate renal tubule, straight collecting tubule, and papillary duct considered together. (BRENDA Tissue and Enzyme Source Ontology, BTO_0000761)
